Set: MIAPACA2_PANCREAS
Species: Homo sapiens
Database: Harmonizome dataset CCLE Cell Line Proteomics
Description: Pancreatic Adenocarcinoma cell line (Cancer Cell Line Encyclopedia)
Link: https://depmap.org/portal/cell_line/MIAPACA2_PANCREAS
Set type: cell line
Association: gene-cell line associations by differential expression of genes across cell lines
Measurement: protein expression by mass spectrometry

Genes (337):
METTL1, NME3, ANXA6, SEC14L2, HAUS8, OSTM1, SLC6A15, MPV17L2, IAH1, ENTPD4, WIPF2, SOX9, SNUPN, BRAP, ANKS1A, LYSMD1, MTFR1L, ACYP2, TXNL4A, TYR, NAE1, PODXL2, CDC50A, NEBL, TSN,
HAUS2, TMEM181, NUCLEOLIN, ZBTB1, TECPR1, NUMA1, PHF1, IGFBP7, PDS5A, TATDN1, RGL2, WIPI1, VPS36, KRT6A, VPS52, RUFY3, ILF3, PSPC1, RBMS3, APLP2, BDH2, ARSB, BSDC1, SPTBN1, CRYL1,
ZFTRAF1, SRD5A3, LRRFIP2, PDCD11, GPATCH1, AHNAK2, VPS13B, LTBP1, PPFIA2, PRPF39, BLOC1S1, CNN2, USP42, NDUFA5, CHMP2A, PYM1, H2BC11, FDX1, DESI1, BIRC2, HYPK, NUF2, CORO1C, TSEN34, NUBP2,
ITPKA, BCAT1, KIF3A, GNE, SECISBP2, CPSF3, KIF21B, KPNB1, SUV39H2, PORCN, VPS41, CNOT1, PIN1, ZNF608, HOXD9, SLC37A2, MAP2K7, ABLIM2, HAUS7, TUBGCP4, KIF1B, PUM2, PDSS1, SKA2, RBMS2,
RANBP2, TTK, FPGS, EIF3L, HOOK3, RPL13, MANEA, PSMB8, MAP3K2, TANK, HSD17B2, RABGGTA, ESYT1, EXOSC8, GCLM, CENPI, HSPA8, ATP7B, SV2A, R3HDM1, STX17, RB1CC1, PTGFRN, MCRIP1, DPH2,
EDF1, MRPL52, RASA1, GDI2, NCS1, TTI1, NOTCH3, DCAF16, TNFRSF21, SNX11, RNASEH2C, AQR, RBAK, MRPL47, ASXL2, KIAA0319L, PDCD2, AKAP9, MAPRE1, ZNF143, NSUN6, ACTL8, OSTF1, OPTN, FRMD6,
BECN1, TRMT61A, PSME2, JADE1, LAMB3, PDIA4, ATP7A, NEDD1, POF1B, GSDME, REEP4, UBR2, AGFG1, RALGPS2, BCL10, SNX1, SNX7, OSGEPL1, RELCH, SYNPO, ECM1, RNF214, ARMC1, CES1, KIF15,
RAB4B, SNCA, BRWD1, AP2M1, PDCD6IP, TMOD3, OGFR, RND3, SERPINE1, ARL6, DOCK2, PPP3CB, EHBP1L1, GGPS1, DLG1, H4C1, TPR, TGS1, EIF3C, PAAF1, NBR1, ZC3HAV1L, CYP4F11, RBM22, AK2,
TLR9, UBE2V1, UBE4B, MTHFD1L, CYSTM1, HSPD1, CDK5RAP2, TOR1A, TRIOBP, NAMPT, SLC9A1, OTUD4, F13A1, PRKD2, PARS2, ALDOC, TMED5, NDUFA3, NDUFAF3, HDLBP, HMGXB4, HMGA1, BCL9L, UBE3A, STON2,
GCFC2, EPDR1, CEP170, CNOT3, HDAC3, CLCN2, TSC2, QTRT1, CYB5R2, THBS1, CASC3, ALOX5, DENND1A, SACK1F, CHTF8, SLC4A7, TFDP1, LSM3, VTN, F11R, VCPIP1, NLRP6, CBX5, GCA, LIMCH1,
CRIP1, ARID1B, RBBP8, NADSYN1, AP5B1, CRYZ, PPFIBP2, GSDMD, CCDC9, MEIS1, DAPK3, PCYT1A, WIPF1, LLGL2, HAUS6, PPP1R13L, SEPHS2, PRKDC, RAB38, USP19, SCAF4, GMEB1, FHOD1, MAP3K3, HIRIP3,
EPB41L2, TBCB, DNASE2, MBD2, NUP93, MAP2K2, SRGAP3, BCAS2, SAAL1, VPS28, LRP1B, ARHGAP11A, PDLIM7, PDHX, ELL2, PLS1, USP13, AIP, PELO, MRTFB, MEF2D, TSLIG1, RABAC1, DVL1, RAB10,
HIP1R, RTL8C, KIF21A, ERP29, MRPL35, INO80E, SYNGAP1, TIA1, KLF13, ARFIP1, FBLIM1, RNASEH2B, PIK3C2A, KRT9, ERLEC1, VGLL1, WASHC5, AHNAK, ATIC, BACC1, UFC1, PHLDA2, NUP107, MARK3, IPO13,
EIF2AK4, GET3, BCAS1, NELL2, TBCE, CEP170B, TPM1, RBM26, NUDT3, SMNDC1, PITPNA, BOLA3
